Organism: Homo sapiens
Source: DGIdb

Targets (18):
- CDKL5 (cyclin dependent kinase like 5): PharmGKB
- EHMT2 (euchromatic histone lysine methyltransferase 2): DTC
- GABRA1 (gamma-aminobutyric acid type A receptor subunit alpha1): modulator, positive modulator; ChEMBL, GuideToPharmacology, TdgClinicalTrial
- GABRA2 (gamma-aminobutyric acid type A receptor subunit alpha2): positive modulator; ChEMBL, TdgClinicalTrial
- GABRA3 (gamma-aminobutyric acid type A receptor subunit alpha3): positive modulator; ChEMBL, TdgClinicalTrial
- GABRA4 (gamma-aminobutyric acid type A receptor subunit alpha4): positive modulator; ChEMBL, TdgClinicalTrial
- GABRA5 (gamma-aminobutyric acid type A receptor subunit alpha5): positive modulator; ChEMBL, TdgClinicalTrial
- GABRA6 (gamma-aminobutyric acid type A receptor subunit alpha6): positive modulator; ChEMBL, TdgClinicalTrial
- GABRB1 (gamma-aminobutyric acid type A receptor subunit beta1): positive modulator; ChEMBL
- GABRB2 (gamma-aminobutyric acid type A receptor subunit beta2): positive modulator; ChEMBL
- GABRB3 (gamma-aminobutyric acid type A receptor subunit beta3): positive modulator; ChEMBL
- GABRD (gamma-aminobutyric acid type A receptor subunit delta): positive modulator; ChEMBL, TTD
- GABRE (gamma-aminobutyric acid type A receptor subunit epsilon): positive modulator; ChEMBL
- GABRG1 (gamma-aminobutyric acid type A receptor subunit gamma1): positive modulator; ChEMBL
- GABRG2 (gamma-aminobutyric acid type A receptor subunit gamma2): positive modulator; ChEMBL
- GABRG3 (gamma-aminobutyric acid type A receptor subunit gamma3): positive modulator; ChEMBL, TTD
- GABRP (gamma-aminobutyric acid type A receptor subunit pi): positive modulator; ChEMBL
- GABRQ (gamma-aminobutyric acid type A receptor subunit theta): positive modulator; ChEMBL

Compound: GANAXOLONE
